# SLC25A17

Organism: Homo sapiens
Source: miEAA, NPInter mature

microRNAs (10):
hsa-miR-922, hsa-miR-579-3p, hsa-miR-23b-3p, hsa-miR-4291, hsa-miR-335-3p, hsa-miR-23a-3p, hsa-miR-4307, hsa-miR-130a-3p, hsa-miR-33a-3p, hsa-miR-338-3p
